Organism: Homo sapiens
Source: Harmonizome dataset HMDB Metabolites of Enzymes
Set type: metabolite
Association: protein-metabolite associations by manual literature curation
Measurement: association by literature curation

Genes (34):
CPT1A, CPT1B, LIPG, MOGAT1, CES1, PNPLA3, APOA4, MOGAT3, P4HB, LIPF, MOGAT2, LIPC, CETP, LPL, SLC27A1, PNLIPRP2, DGAT2, PNLIP, APOE, MTTP, DGAT1, LIPE, CPT2, LIPA, CEL,
PLB1, APOB, APOC3, MGLL, PNLIPRP1, CD36, PNPLA4, APOA5, APOA1

Gene set: TG(20:0/20:4(8Z,11Z,14Z,17Z)/18:1(11Z))
Link: http://www.hmdb.ca/metabolites/HMDB46132
